Organism: Danio rerio
Source: FishEnrichr library Phenotype GeneRIF
Set type: genes linked to the term through PubMed papers that mention both

Genes (11):
- gas7a (growth arrest specific 7a)
- gbx1 (gastrulation brain homeobox 1)
- gbx2 (gastrulation brain homeobox 2)
- hoxb1a (homeobox B1a)
- hoxb1b (homeobox B1b)
- klf8 (KLF transcription factor 8)
- met (MET proto-oncogene, receptor tyrosine kinase)
- rest (RE1-silencing transcription factor)
- sema4d (sema domain, immunoglobulin domain (Ig), transmembrane domain (TM) and short cytoplasmic domain, (semaphorin) 4D)
- tp53 (tumor protein p53)
- vangl2 (VANGL planar cell polarity protein 2)

Gene list: rhombomere formation
